# positive regulation of sclerenchyma cell differentiation

Organism: Arabidopsis thaliana
Source: Gene Ontology annotations
Aspect: biological process
Evidence codes: IMP mutant phenotype

Any process that activates or increases the frequency, rate or extent of sclerenchyma cell differentiation.

Genes annotated directly (1):
- WRKY13 (WRKY DNA-binding protein 13): acts upstream of or within, IMP PMID:26025534

Identifier: GO:1904369
Synonyms: up regulation of sclerenchyma cell differentiation; up-regulation of sclerenchyma cell differentiation; upregulation of sclerenchyma cell differentiation
Parent terms: is a positive regulation of cell differentiation; is a regulation of sclerenchyma cell differentiation
Regulates: positively regulates sclerenchyma cell differentiation
